Organism: Saccharomyces cerevisiae S288C
Source: Saccharomyces Genome Database phenotype annotations

Genes whose perturbation gives this phenotype (1):
- ALR2 (putative Mg(2+) transporter ALR2): overexpression, classical genetics, increased Co2+ uptake PMID:9430719

Phenotype: small molecule transport: increased rate (cobalt(2+))
Parent terms: is a small molecule transport: increased rate
